microRNA set: GO0000792 heterochromatin
Species: Mus musculus
Database: miEAA, miRWalk GO mature

microRNAs (27):
mmu-let-7b-5p, mmu-let-7c-5p, mmu-miR-124-3p, mmu-miR-125a-5p, mmu-miR-125b-5p, mmu-mir-132, mmu-miR-132-3p, mmu-miR-136-5p, mmu-miR-148a-3p, mmu-miR-149-5p, mmu-miR-17-5p, mmu-miR-181a-5p, mmu-miR-181b-5p, mmu-miR-223-3p, mmu-miR-26a-5p, mmu-miR-29a-3p, mmu-miR-29b-3p, mmu-miR-30e-5p, mmu-miR-324-3p, mmu-miR-340-5p, mmu-miR-34b-5p, mmu-miR-362-5p, mmu-miR-425-5p, mmu-miR-541-5p, mmu-miR-758-3p,
mmu-miR-7b-5p, mmu-miR-9-5p
